Set: PMC10912430__F3
Species: Homo sapiens
Database: Harmonizome dataset PFOCR Pathway Figure Associations 2024
Description: Signaling pathways that may be triggered by cellular apoptosis and necrosis during intestinal I/R (Pathway Figure Optical Character Recognition, )
Study: PMC10912430
Link: https://pfocr.wikipathways.org/figures/PMC10912430__F3.html
Set type: pathway
Association: protein-pathway associations extracted from figures in published literature
Measurement: association by literature curation

Genes (11):
- FAS (Fas cell surface death receptor)
- TRAF3 (TNF receptor associated factor 3)
- ICAM1 (intercellular adhesion molecule 1)
- MAPK13 (mitogen-activated protein kinase 13)
- BAX (BCL2 associated X, apoptosis regulator)
- HDAC3 (histone deacetylase 3)
- PIN1 (peptidylprolyl cis/trans isomerase, NIMA-interacting 1)
- PRDX3 (peroxiredoxin 3)
- SIRT3 (sirtuin 3)
- PINK1 (PTEN induced kinase 1)
- PKD1 (polycystin 1, transient receptor potential channel interacting)
